synaptic vesicle homeostasis variant
Caenorhabditis elegans, WormBase phenotype annotations

The rates of synaptic vesicle exocytosis and endocytosis vary from that observed in control animals.

Identifier: WBPhenotype:0001684
Parent terms: is a presynaptic region physiology variant
Child terms with annotated genes: synaptic vesicle exocytosis variant (7); synaptic vesicle endocytosis variant (3)

Genes whose perturbation gives this phenotype (1):
- cdh-4 (Cadherin-4): (RNAi) WBPaper00040906

Further genes annotated to more specific terms (7):
- unc-57 (Endophilin-A homolog)
- casy-1 (Calsyntenin C-terminal domain-containing protein;Secreted calsyntenin-1)
- snt-1 (C2 domain-containing protein;Synaptotagmin-1)
- unc-26 (Synaptojanin)
- snb-1 (Synaptobrevin-1)
- unc-13 (Phorbol ester/diacylglycerol-binding protein unc-13;Protein kinase C)
- slo-2 (RCK N-terminal domain-containing protein)
